microRNA set: TMEM70
Species: Homo sapiens
Database: miEAA, NPInter mature

microRNAs (49):
hsa-miR-200a-5p, hsa-miR-29b-1-5p, hsa-miR-200b-5p, hsa-miR-3163, hsa-miR-200a-3p, hsa-miR-4307, hsa-miR-494-3p, hsa-miR-577, hsa-miR-1245a, hsa-miR-429, hsa-miR-1299, hsa-miR-138-2-3p, hsa-miR-423-5p, hsa-miR-1306-3p, hsa-miR-579-3p, hsa-miR-1283, hsa-miR-29b-2-5p, hsa-miR-586, hsa-miR-381-3p, hsa-miR-141-3p, hsa-miR-424-3p, hsa-miR-651-5p, hsa-miR-200c-3p, hsa-miR-199b-5p, hsa-miR-548p,
hsa-miR-132-3p, hsa-miR-126-3p, hsa-miR-452-3p, hsa-miR-340-5p, hsa-miR-2276-3p, hsa-miR-374b-3p, hsa-miR-130a-3p, hsa-miR-412-3p, hsa-miR-587, hsa-miR-548q, hsa-miR-19a-3p, hsa-miR-23b-3p, hsa-miR-300, hsa-miR-544a, hsa-miR-323a-3p, hsa-miR-7-2-3p, hsa-miR-7-1-3p, hsa-miR-23a-3p, hsa-miR-4299, hsa-miR-96-3p, hsa-miR-944, hsa-miR-299-3p, hsa-miR-524-3p, hsa-miR-2115-3p
